immunodeficiency 123
Danio rerio, Alliance of Genome Resources disease annotations

A T cell deficiency that is characterized by the onset of HPV-related common cutaneous warts in the first decade of life and that has material basis in homozygous mutation in the CD28 gene on chromosome 2q33.

Identifier: DOID:0061089
Synonyms: IMD123; immunodeficiency 123 with HPV-related verrucosis
Parent terms: is a autosomal recessive disease; is a T cell deficiency
Evidence codes: IEA electronic annotation

Associated genes (1):
- cd28 (CD28 molecule): implicated via orthology, IEA based on CD28 (Hsa)
